# Intellectual disability-myopathy-white matter abnormality syndrome

Organism: Homo sapiens
Source: Orphanet rare diseases and associated genes

Associated genes (1):
- ABCC9 (ATP binding cassette subfamily C member 9): disease-causing germline mutation(s), PMID:31575858 PMID:38217872

Identifier: ORPHA:726782
Parent terms: is a Multiple congenital anomalies/dysmorphic syndrome-intellectual disability; is a Genetic multiple congenital anomalies/dysmorphic syndrome-intellectual disability
